Organism: Candida tropicalis MYA-3404
Source: Gene Ontology annotations
Aspect: biological process
Evidence codes: IEA electronic annotation

Genes annotated directly: acts upstream of or within, IEA (18):
CDC53 CTRG_01953 CTRG_02571 CWH8 DCW1 DFG5 DPB4 GCN5 HAC1 HFL1 IRE1 MED3 QCR7 RAD51 RSR1 TPK1 TPK2 YCK2

Further genes annotated to more specific terms (190):
ACE2, AFT2, AHR1, ASG1, ASH1, BCR1, BCY1, BMH1, BRG1, CAK1, CBK1, CCN1, CDC24, CDC28, CDC42, CDC5, CDC6, CDC7, CEK1, CHK1, CHS7, CLA4, CLG1, CLN3, CPH1,
CPH2, CPP1, CRK1, CRZ1, CSH3, CST20, CTA4, CTRG_00284, CTRG_00522, CTRG_00688, CTRG_00903, CTRG_01231, CTRG_01548, CTRG_01834, CTRG_01992, CTRG_02226, CTRG_02339, CTRG_02406, CTRG_02821, CTRG_03179, CTRG_03210, CTRG_03419, CTRG_03439, CTRG_04213, CTRG_04279,
CTRG_04392, CTRG_04439, CTRG_04539, CTRG_05504, CTRG_05585, CTRG_05638, CTRG_05983, CYR1, CZF1, DBF4, DOA1, ECM22, ERG1, ERG11, ESA1, FGR15, FKH2, FLO8, GAL10, GCN2, GCN4, GDA1, GIN4, GLE1, GPA2,
GPI19, GPR1, GRF10, HAL9, HAP5, HAT1, HAT2, HDA1, HGC1, HIR1, HMO1, HMS1, HOG1, HOS2, HPC2, HRR25, HSL1, HSP90, HST3, HST7, IPT1, ISW2, LYS14, MAC1, MCM1,
MDS3, MKC1, MOB2, MSB2, MSS11, MYO2, MYO5, NDT80, NGS1, NIK1, NMA111, NRG1, OFI1, PDE1, PDE2, PES1, PGA1, PGA26, PHO81, PKC1, PPR1, RAD52, RAD53, RAP1, RAS1,
RBD1, RER2, RFG1, RFX2, RGD1, RGT1, RIM101, RIM20, RIM8, RME1, ROB1, RTT109, SCH9, SEF1, SET3, SFL1, SFL2, SIT4, SKN7, SKO1, SLN1, SNF1, SNF2, SNF5, SNT1,
SOH1, SPT3, SPT6, SRR1, SRV2, SSK1, SSN3, SSU81, STB5, STD1, STP1, STP2, SUV3, SWI1, TAC1, TEA1, TEC1, TIP41, TRX1, TYE7, UME6, VMA7, VPS11, WOR1, WOR2,
YAK1, YPT72, ZCF10, ZCF13, ZCF14, ZCF16, ZCF17, ZCF27, ZCF29, ZCF3, ZCF30, ZCF31, ZCF39, ZCF5, ZCF8

GO term: regulation of filamentous growth
Any process that modulates the frequency, rate or extent of the process in which a multicellular organism or a group of unicellular organisms grow in a threadlike, filamentous shape.
Identifier: GO:0010570
Parent terms: is a regulation of growth
Regulates: regulates filamentous growth
Child terms with annotated genes: negative regulation of filamentous growth (73); positive regulation of filamentous growth (107); regulation of filamentous growth of a population of unicellular organisms (161)
